# negative regulation of amniotic stem cell differentiation

Organism: Gallus gallus
Source: Gene Ontology annotations
Aspect: biological process
Evidence codes: IEA electronic annotation

Any process that stops, prevents or reduces the frequency, rate or extent of amniotic stem cell differentiation.

Genes annotated directly (1):
- REST (RE1 silencing transcription factor): involved in, IEA

Identifier: GO:2000798
Parent terms: is a negative regulation of mesenchymal stem cell differentiation; is a regulation of amniotic stem cell differentiation
Regulates: negatively regulates amniotic stem cell differentiation
